CDC19
Saccharomyces cerevisiae, YeastEnrichr library PPI Hubs BioGRID 2018

Set type: interaction partners of the named gene

Genes (166):
SAM50, SAM1, RTN1, MSN5, ELO2, VTC2, SHM2, KRE6, PAT1, CDC73, HSP104, RPA135, YMD8, PAN5, YCF1, SNF1, NUC1, CCP1, VTC1, PUF3, ERV41, NUP192, BCY1, IXR1, PAF1,
ANT1, MYO1, TPK2, RAD3, MCM7, ORM2, GLK1, MLP2, SHO1, KGD4, BFR1, RTF1, NDC1, AXL2, ESC1, GCN1, SAM2, KTI12, TOM1, PCL1, MET18, CSE4, SEH1, SET1, PHO90,
PEX29, MLP1, ERV14, MTR10, YBR287W, VTC3, YPQ2, ECM29, RPN1, VID30, GIS2, MCM5, SEC10, NUP42, IDH2, NUP133, YPT31, RLP7, RVB2, MCM2, ERV29, DFG5, BRE5, GNP1, VID24,
MCK1, PSA1, MCM3, RPF2, SSB2, DHH1, NCP1, MSH1, RSP5, ATG19, MCM4, PMP1, GLE1, VRL1, VPS27, NSG1, ACS1, IDP1, CDC43, SCD6, GID7, SER33, EFT1, RPN11, IRA2,
FUR1, MAE1, PEX30, TCB2, PER1, NUP188, KGD2, PDB1, UBP3, SEC53, TPK1, DSN1, RPT5, MCM6, ACS2, VID28, TOM71, YCR043C, SSC1, ATG27, SDD3, LEO1, MCY1, HFI1, SSA1,
SSA2, SMT3, CTR9, DBP8, RPB3, BRE2, TEF1, SUP35, DPP1, GSH1, HOG1, LSM1, YEH1, SSZ1, TSA1, PTK2, LOA1, RVB1, ERP3, UBC, NUP84, SMC3, BLM10, ULP2, FIN1,
HHT1, SWP1, HSP82, RPN10, PHO85, YIG1, CDC28, VOA1, YEF3, MSP1, SBP1, EFT2, TOK1, NYV1, SIP3, COX11
